# MP:0000662 abnormal branching of the mammary ductal tree

Organism: Mus musculus
Source: Enrichr library MGI Mammalian Phenotype 2017
Set type: genes associated with a phenotype

Genes (35):
- Csf1 (colony stimulating factor 1 (macrophage))
- Cited1 (Cbp/p300-interacting transactivator with Glu/Asp-rich carboxy-terminal domain 1)
- Etv4 (ets variant 4)
- Dgat1 (diacylglycerol O-acyltransferase 1)
- Cbl (Cbl proto-oncogene)
- Ncoa3 (nuclear receptor coactivator 3)
- Esr1 (estrogen receptor 1 (alpha))
- Gal (galanin and GMAP prepropeptide)
- Igfbp7 (insulin-like growth factor binding protein 7)
- B4galt1 (UDP-Gal:betaGlcNAc beta 1,4- galactosyltransferase, polypeptide 1)
- Prl (prolactin)
- Id2 (inhibitor of DNA binding 2)
- Areg (amphiregulin)
- Mtdh (metadherin)
- Lep (leptin)
- Sirt1 (sirtuin 1)
- Hprt1 (hypoxanthine phosphoribosyltransferase 1)
- Ahr (aryl-hydrocarbon receptor)
- Med1 (mediator complex subunit 1)
- Edar (ectodysplasin-A receptor)
- Foxa1 (forkhead box A1)
- Cebpb (CCAAT/enhancer binding protein beta)
- Brca2 (breast cancer 2, early onset)
- Phb1 (prohibitin 1)
- Nme1 (NME/NM23 nucleoside diphosphate kinase 1)
- Hras (Hras proto-oncogene, GTPase)
- Kdm5b (lysine demethylase 5B)
- Gsn (gelsolin)
- Stat5a (signal transducer and activator of transcription 5A)
- Brca1 (breast cancer 1, early onset)
- Cebpd (CCAAT/enhancer binding protein delta)
- Kiss1r (KISS1 receptor)
- Itga2 (integrin alpha 2)
- Neat1 (nuclear paraspeckle assembly transcript 1 (non-protein coding))
- Pgr (progesterone receptor)
